# Abnormal Endochondral Bone Ossification MP:0008272

Organism: Mus musculus
Source: Enrichr library MGI Mammalian Phenotype Level 4 2024
Set type: genes associated with a phenotype
Resource: http://www.informatics.jax.org/

Genes (29):
- Acp5 (acid phosphatase 5, tartrate resistant)
- Amer1 (APC membrane recruitment 1)
- Arid5b (AT-rich interaction domain 5B)
- Asah1 (N-acylsphingosine amidohydrolase 1)
- Cant1 (calcium activated nucleotidase 1)
- Cdkn1c (cyclin dependent kinase inhibitor 1C)
- Cilk1 (ciliogenesis associated kinase 1)
- Col10a1 (collagen, type X, alpha 1)
- Col11a1 (collagen, type XI, alpha 1)
- Col2a1 (collagen, type II, alpha 1)
- Dchs1 (dachsous cadherin related 1)
- Fat4 (FAT atypical cadherin 4)
- Fgfr2 (fibroblast growth factor receptor 2)
- Fgfr3 (fibroblast growth factor receptor 3)
- Gdf5 (growth differentiation factor 5)
- Gli3 (GLI-Kruppel family member GLI3)
- Gpc3 (glypican 3)
- Hspg2 (perlecan (heparan sulfate proteoglycan 2))
- Memo1 (mediator of cell motility 1)
- Mks1 (MKS transition zone complex subunit 1)
- Nppc (natriuretic peptide type C)
- Npr2 (natriuretic peptide receptor 2)
- Papss2 (3'-phosphoadenosine 5'-phosphosulfate synthase 2)
- Ptgs2 (prostaglandin-endoperoxide synthase 2)
- Ror2 (receptor tyrosine kinase-like orphan receptor 2)
- Scube2 (signal peptide, CUB domain, EGF-like 2)
- Trps1 (transcriptional repressor GATA binding 1)
- Xylt1 (xylosyltransferase 1)
- Zfhx4 (zinc finger homeodomain 4)
